Organism: Homo sapiens
Source: Enrichr library GWAS Catalog 2025
Set type: genes mapped to variants associated with a trait
Resource: https://www.ebi.ac.uk/gwas

Genes (9):
- CDHR3 (cadherin related family member 3)
- FUT2 (fucosyltransferase 2 (H blood group))
- GSDMB (gasdermin B)
- HLA-DQA1 (major histocompatibility complex, class II, DQ alpha 1)
- IL13 (interleukin 13)
- IL33 (interleukin 33)
- IL33R (interleukin 33 receptor)
- MAMSTR (MEF2 activating motif and SAP domain containing transcriptional regulator)
- WDR36 (WD repeat domain 36)

Gene list: CHILDHOOD ASTHMA WITH SEVERE EXACERBATIONS
